Organism: Schizosaccharomyces pombe
Source: PomBase single-locus phenotype annotations

Genes whose perturbation gives this phenotype (22):
- plo1 (Polo kinase Plo1): plo1+ (wild_type, Overexpression, microscopy) PMID:7744248
- ase1 (antiparallel microtubule cross-linking factor Ase1): ase1delta (deletion, microscopy) PMID:15647375
- nda2 (tubulin alpha 1): nda2-KM52 (unknown, Not assayed or wild type, microscopy) PMID:6887245
- rna14 (cleavage and polyadenylation specificity factor complex subunit Rna14): rna14-11 (amino_acid_mutation, Not assayed or wild type, microscopy) PMID:26581324
- prp2 (U2 small nuclear RNA auxiliary factor small subunit, U2AF-59): mis11-453 (amino_acid_mutation, Not assayed or wild type, microscopy) PMID:10923022; prp2-2 (amino_acid_mutation, Not assayed or wild type, microscopy) PMID:10923022; prp2-C387Y (amino_acid_mutation, Not assayed or wild type, microscopy) PMID:10923022
- alp21 (tubulin-specific chaperone cofactor E): alp21delta (deletion, microscopy) PMID:10341216
- ask1 (DASH complex subunit Ask1): ask1delta (deletion, microscopy) PMID:16079914
- rqh1 (RecQ type DNA helicase Rqh1): rqh1delta (deletion, microscopy) PMID:10835372
- rpn11 (proteasome regulatory particle lid subunit RPN11): pad1-1 (amino_acid_mutation, Not assayed or wild type, microscopy) PMID:9727008
- rfc2 (DNA replication factor C complex subunit Rfc2): rfc2delta (deletion, microscopy) PMID:9862966
- mph1 (dual-specificity protein kinase Mph1): mph1delta (deletion, cell growth assay) PMID:9601094
- mal2 (kinetochore protein mal2): mal2delta (deletion, microscopy) PMID:8887647
- cut8 (nuclear proteasome tethering factor Cut8): cut8-563 (amino_acid_mutation, Not assayed or wild type, microscopy) PMID:8065367
- dhp1 (5'-3' exoribonuclease Dhp1): dhp1delta867-991 (partial_amino_acid_deletion, Not assayed or wild type, microscopy) PMID:11238999
- fas2 (fatty acid synthase alpha subunit Fas2): fas2-H518 (amino_acid_mutation, Not assayed or wild type, microscopy) PMID:8769419
- pog1 (DNA polymerase): pog1delta (deletion, microscopy) PMID:17868468
- cut1 (separase): ptr4-1 (nucleotide_mutation, Not assayed or wild type, microscopy) PMID:14511667
- ubc11 (ubiquitin-conjugating enzyme E2-C Ubc11): ubc11+ (wild_type, Knockdown, microscopy) PMID:9154838
- cut9 (anaphase-promoting complex TPR lobe subcomplex subunit Cut9/Apc6): cut9-T98 (unknown, Not assayed or wild type, microscopy) PMID:7798319; cut9-665 (amino_acid_mutation, Not assayed or wild type, microscopy) PMID:7798319
- fft3 (protein Fft3): fft3delta (deletion, microscopy) PMID:21437270
- pch1 (P-TEFB-associated cyclin T Pch1): pch1delta (deletion, microscopy) PMID:9115279
- rpn12 (proteasome regulatory particle lid subunit RPN12): rpn12delta (deletion, microscopy) PMID:8621436; mts3-1 (unknown, Not assayed or wild type, microscopy) PMID:8621436

Further genes annotated to more specific terms (9):
- cdc16 (two-component GAP Cdc16)
- csc1 (FHA domain-containing protein)
- cwf15 (protein Cwf15)
- dad5 (DASH complex subunit Dad5)
- nuc2 (anaphase-promoting complex TPR lobe subcomplex subunit Apc3)
- prp16 (ATP-dependent RNA helicase Prp16)
- SPOM_SPAC11D3.06 (MatE family transporter)
- tbf1 (DNA-binding factor Trf1)
- toe3 (transcription factor)

Phenotype: inviable mononucleate monoseptate vegetative cell with anucleate compartment
A cell morphology phenotype observed in the vegetative growth phase of the life cycle in which a cell is inviable, and has one nucleus and one septum. The septum divides the cell into two compartments, one of which contains the nucleus.
Identifier: FYPO:0002303
Synonyms: inviable mononucleate monoseptate cell during vegetative growth; inviable mononucleate monoseptate vegetative cell; lethal; mononucleate monoseptate vegetative cell
Parent terms: is a inviable mononucleate vegetative cell; is a mononucleate monoseptate vegetative cell with anucleate compartment
Child terms with annotated genes: inviable mononucleate vegetative cell with mislocalized septum and anucleate compartment (4); inviable elongated mononucleate monoseptate vegetative cell (6); inviable swollen mononucleate monoseptate vegetative cell (2)
